Organism: Homo sapiens
Source: Enrichr library Azimuth Cell Types 2021
Set type: marker genes of a cell type
Resource: https://azimuth.hubmapconsortium.org/

Genes (10):
LINC01324 SST GDA OTOF QRFPR POSTN LINC01399 CDH3 IGFBP5 EDNRA

Gene set: SST+ CDH3+ Layer 3-5 GABAergic Neuron CL0000617
